exocytic vesicle
Candida parapsilosis CDC317, Gene Ontology annotations

A transport vesicle that mediates transport from an intracellular compartment to the plasma membrane, and fuses with the plasma membrane to release various cargo molecules, such as proteins or hormones, by exocytosis.

Identifier: GO:0070382
Synonyms: exocytic constitutive secretory pathway transport vesicle; exocytotic vesicle
Parent terms: is a transport vesicle; is a secretory vesicle
Aspect: cellular component
Evidence codes: IEA electronic annotation

Genes annotated directly (1):
- CDC42 (Rho family GTPase): located in, IEA
